Organism: Arabidopsis thaliana
Source: Gene Ontology annotations
Aspect: molecular function
Evidence codes: IDA direct assay

Genes annotated directly (1):
- TAA1 (uncharacterized protein): enables, IDA PMID:18394996

GO term: L-tyrosine:pyruvate transaminase activity
Catalysis of the reaction: L-tyrosine + pyruvate = 3-(4-hydroxyphenyl)pyruvate + L-alanine.
Identifier: GO:0080098
Synonyms: L-tyrosine-pyruvate transaminase activity; L-tyrosine:pyruvate aminotransferase activity
Parent terms: is a amino acid transaminase activity
